# Lateral ganglionic eminence cell, Lateral ganglionic eminence

Organism: Homo sapiens
Source: CellMarker 2.0
Tissue: Lateral ganglionic eminence
Condition: normal

Marker genes (1):
- ZFHX3 (zinc finger homeobox 3): experiment (PMID 34737447)

Papers: Interneuron origin and molecular diversity in the human fetal brain. Nature neuroscience 2021 (PMID 34737447)
